Organism: Homo sapiens
Source: Harmonizome dataset CCLE Cell Line Gene Expression Profiles
Set type: cell line
Association: gene-cell line associations by differential expression of gene across cell lines
Measurement: gene expression by microarray

High expression (219):
SUFU, CAGE1, FLOT1, SSRP1, TMX2, BAIAP2L2, PFDN6, TIMM10, LINC00479, CLP1, RAB5C, CTAG2, AGPAT1, WDR46, ZDHHC5, YTHDF2, SLC39A7, RRP36, MED19, NPPC, MGC16025, NGFR, TMEM115, MTMR9LP, LOC284661,
CYB561D2, ADRA1B, MMP14, ATXN8OS, SHROOM2, CITED1, RPF1, SERPINA3, MAP2K2, IHO1, DNAJC7, PSMD6, MRPL52, DAG1, GNG5, SLC43A3, LYPD1, GEMIN6, CSTF2, LOC100507065, ELOF1, ARHGAP5-AS1, C19orf53, ARIH2, IL24,
BCAS3, KRT75, IL1RAPL1, CKAP2L, C1orf216, FOXD3, GRWD1, PNLDC1, MRGPRX3, CDCA4, RPL37A, ELK1, PTTG1, FAM186A, KIF6, LYPLA2, PLEKHA4, INPP5F, RTP3, MRGPRX4, TREM1, KIF17, IL17RC, FUZ, HMGA1,
ARHGEF11, RRP12, SLC14A1, GNAI2, RPP14, STGC3, UCN2, JAGN1, SELENOK, PRPF4, CTLA4, CD177, LINC00301, SUV39H1, PRICKLE3, CYB5R2, IL1B, PRNP, KIFC1, DAXX, ZNF697, SMIM29, UBE2M, CHST6, ICAM1,
NRP2, POLR2H, LOC285000, LPAR3, LHFPL2, TRPM3, ABCD1, IL13RA2, NFKBIL1, ITGB3, FOXRED2, AJAP1, IRF2BP1, NEDD8, NCBP2, KAT2B, DPM2, APOD, TUSC2, ASB9, UGP2, KCNJ10, CHST10, ARHGDIA, PHC2,
NOC2L, HOXD13, PLPP4, SEC13, LINC00326, IFRD2, PBDC1, PEX26, CMTM7, PRKCSH, ZP4, TTLL4, RNF25, FDCSP, ESRG, AP2S1, AAMP, SLC39A12, BEST1, FAM167B, ABHD14B, DLST, EIF3I, BAG6, TFPT,
SHROOM4, DCAF4L1, PLEKHS1, PNLIPRP3, ST3GAL4, PDXP, NT5DC3, UQCRC1, GPN2, GPR84, MAGEA1, LINC00550, PTPN23, OPRD1, CAP1, SEMA3B, DCT, ADAT3, CXCL1, CA5BP1, TKT, MEA1, GLO1, NPC1, SRM,
CECR7, NOX5, MAD2L1BP, SSX5, SLC30A1, ACOT7, FARSA, CDC42EP4, EEF1E1, PSMC4, LRAT, SDC3, GPR25, CYGB, LOC93432, IFNA1, ROBO4, TWF2, LINC01561, PLP1, AP1S2, BMX, LOXL4, SLC26A2, SLC20A1,
RPL39L, PPT2, LINC00327, GMPPB, ASB6, ATP6V0D2, LOC100130938, TUBA1C, APEX2, EXOSC4, LINC00520, RLBP1, CSNK2B, ROPN1, CENPB, MON1A, ELP6, DHX30, ZNF689

Low expression (236):
DPCD, ZNF770, TKFC, CRCP, SCAF4, KRTAP4-3, CIMAP1D, LEMD3, RAD52, LEFTY1, CREG2, TRAPPC6B, EDN2, ZCCHC8, DUSP21, LRTOMT, NATD1, POLL, DDX53, GEMIN2, ANKZF1, CALY, ZNF680, NR2C1, MBTD1,
CRAMP1, GRIA2, ZNF449, ZBTB46, RBM4, KANSL2, PHKB, TFF1, ZNF138, FAM90A1, RABGEF1, DOK5, CUL5, ZNF48, PAK5, TRAPPC9, CPN2, PCMTD1, IFNG, BCAT2, LOC441666, PDE6B, CWF19L2, BRWD1, FBRSL1,
KMT5B, LOC100505776, PCDH20, SHPRH, LOC100506258, MIA2, RBAK, TERF2, DPH6, PITX3, CABLES2, MYBPC2, ZDHHC8BP, SETD1A, CENATAC, LOC100507217, SLC6A4, ZUP1, TREML1, ZDHHC13, SRP14, ZSCAN29, SCT, RAB40C, GRIN3A,
NBR2, ZNF12, DNAH1, OR6B1, SCAF11, CREBZF, LY86, ABHD1, FGF22, ZNF35, TYW1, GOLPH3L, DOP1A, LOC100506489, KRIT1, ANKRD46, CMTM5, CAPN9, VEZT, BANP, EPB41L4B, PNN, PCDHGA10, WFIKKN2, DCUN1D2,
FAM220A, TMEM248, DNASE1, CEACAM21, CFAP107, SCGB1D2, CD2, NLRP9, PKHD1, AASDHPPT, ARIH1, KRTAP2-2, SMIM19, HECTD4, LOC100652999, PRSS27, SAMHD1, TRAPPC6A, CDKN1B, ZFTA, OSBPL8, NEK8, LOC100286925, CEP83, CROCCP3,
ZNF273, USP42, IST1, USP30, SENP8, CAMKK2, PHF20, PIWIL4, SS18L1, CCNT1, KRABD5, ATP6V1B1, SETD4, TRA2A, CNOT2, SH3BGR, CPLANE2, C5orf63, CPB1, FBXO36, ZNF107, HNRNPA2B1, TMEM239, CYP3A4, PPBPP2,
NTN5, LOC100507557, SCGB2B2, TBC1D29P, MIOS, KMT2E, CAND1, SAXO4, IRAK4, LOC100130950, RFX1, JRK, GMEB2, PCDHB18P, RAX2, PEX13, ZNF624, KMT2A, LMBRD1, ERLIN2, GGPS1, USP28, SON, TSPYL1, AEBP2,
MRPS11, HSF4, DTHD1, ALG9, ZNF3, TRIM4, KCTD16, LOC284294, SPACA7, KRT5, SUN1, ARID4A, CYP4Z1, CFAP61, CDC42BPG, INHBC, RNF111, TRH, GSE1, OSBPL2, SIKE1, PCDHGA11, SMCP, KLRA1P, PSG3,
STAG3L4, NKAPD1, CEPT1, FBXO33, YWHAG, BAIAP3, ARID4B, RSF1, KRT74, TMEM139, CCM2L, C3orf22, LHPP, FAM170A, FLVCR1-DT, EGFLAM-AS2, SENP6, OSBP, WDR97, NXF3, AXIN2, ZBED10P, TMCC1, NDUFC2, FER1L6-AS1,
SETDB1, ZNF251, SLC60A1, TMEM176A, LINC00474, PROZ, DIO1, CYP4B1, ABHD18, MEAF6, ZNF611

Gene set: HS944T
disease: melanoma (skin primary) (Cell Line Ontology, CLO_0004247)
